# ZMYND8

Organism: Homo sapiens
Source: Harmonizome dataset NURSA Protein-Protein Interactions
Set type: interacting protein
Association: protein-protein associations by co-occurrence of proteins in complexes recovered using IP-MS
Measurement: protein complex by immuno-precipitation followed by mass spectrometry

zinc finger, MYND-type containing 8. The protein encoded by this gene is a receptor for activated C-kinase (RACK) protein. The encoded protein has been shown to bind in vitro to activated protein kinase C beta I. In addition, this protein is a cutaneous T-cell lymphoma-associated antigen. Finally, the protein contains a bromodomain and two zinc fingers, and is thought to be a transcriptional regulator. Multiple transcript variants encoding several different isoforms have been found for this gene. [provided by RefSeq, Jul 2008] (NCBI Entrez Gene Database, 23613)

Genes (3):
ZNF687 ZNF592 TSPYL2

Link: http://www.ncbi.nlm.nih.gov/gene/23613
